Organism: Macaca mulatta
Source: Gene Ontology annotations
Aspect: cellular component
Evidence codes: IEA electronic annotation

Genes annotated directly (1):
- SLC43A1 (solute carrier family 43 member 1): located in, IEA

GO term: podocyte foot
A cell projection of a podocyte (glomerular visceral epithelial cell) forming a foot-like structure projecting from a podocyte primary projection, that wraps around capillaries of a renal glomerulus. Adjacent feet (pedicels) interdigitate, leaving thin filtration slits between them, which are covered by slit diaphragms.
Identifier: GO:0098846
Synonyms: pedicel; podocyte foot process; secondary podocyte projection
Parent terms: is a plasma membrane bounded cell projection
